CSK (C-terminal Src kinase)
Homo sapiens, KEA3, PIPs library

Content: binding partners predicted by PIPs

Interacting proteins (193):
ABL1, ABL2, ACP1, ACTB, ACTG1, ADAM15, AGTR1, AKAP12, AQP2, AXL, BCAR1, BCR, BFAR, BLNK, BTK, CASP3, CASP7, CASP9, CAV1, CBL, CBLB, CBLC, CD19, CD22, CD2AP,
CD36, CD48, CD5, CD79A, CD79B, CDC25A, CMTM6, CREBBP, CRKL, CSF1R, CSF2RB, CTBP1, CTLA4, DAB2, DAPP1, DHX16, DNM1, DOCK2, DOK1, DOK3, DUSP2, EHD1, EIF4G2, EIF4G3, ELMO1,
EPHB2, EPOR, EVL, FASLG, FCER1G, FCGR2A, FCGR2B, FGR, FLT1, FNBP1, FXYD5, FYN, GIT2, GJB1, GRAP, GRAP2, GRB10, GRB2, GRIA3, GTF2B, HCK, HCLS1, HLA-A, HLA-B, HLA-C,
HLA-F, HLA-G, HNRNPK, HSP90AA1, HSPD1, HTT, IGF1R, IGHE, IKBKG, IL2RB, INSR, IREB2, ITGB4, ITK, JAK1, JAK2, KAT2A, KDR, KHDRBS1, KIT, KLK3, KPNA2, LCK, LCP1, LCP2,
LSP1, LYN, MAP4K1, MAPK3, MATK, MTMR1, NCK1, NCK2, NEDD9, NMT1, NRBP1, PASK, PCBP1, PCBP2, PDE8B, PDGFRB, PDPK1, PECAM1, PIK3CD, PIK3CG, PIK3R2, PLAUR, PLCG1, PLD2, PLEK,
PPP1R12A, PPP1R8, PPP3R1, PRKAA1, PRKCA, PRKCE, PRKCG, PRKCQ, PRKX, PTK2B, PTPN11, PTPN2, PTPN6, PTPRC, RAF1, RASA1, RET, S100A4, SASH3, SH2B3, SH2D1A, SH2D2A, SH3BP1, SH3BP2, SHC1,
SIGLEC5, SKAP2, SLA, SLA2, SLAMF1, SLC4A1, SMAD1, SMAD2, SMAD3, SNCA, SOCS3, SRC, SRMS, STAG2, STAP1, STAT1, STAT2, STAT3, STAT4, STAT5A, STAT5B, STAT6, SYK, SYNCRIP, TCF3,
TEC, TEK, TESK1, TGFBR1, TNKS2, TRPV4, TXK, TXN, TYK2, TYRO3, UBAP2L, VAV1, WAS, WIPF1, YWHAB, ZAP70, ZNF217, ZYX
